# protein K33-linked deubiquitination

Organism: Danio rerio
Source: Gene Ontology annotations
Aspect: biological process
Evidence codes: ISS sequence or structural similarity

A protein deubiquitination process in which a K33-linked ubiquitin chain, i.e. a polymer of ubiquitin formed by linkages between lysine residues at position 33 of the ubiquitin monomers, is removed from a protein.

Genes annotated directly (2):
- yod1 (YOD1 deubiquitinase): involved in, ISS
- zranb1b (zinc finger, RAN-binding domain containing 1b): involved in, ISS

Identifier: GO:1990168
Parent terms: is a protein deubiquitination
